Transcription factor: NAC1 (AT1G56010)
Species: Arabidopsis thaliana
Database: AGRIS AtRegNet

Unconfirmed direct targets, activated, PMID 11114891 (1):
- AIR3 (Subtilisin-like serine endopeptidase family protein)
